Organism: Caenorhabditis elegans
Source: Gene Ontology annotations
Aspect: biological process
Evidence codes: HEP high-throughput expression pattern; IBA biological aspect of ancestor; IEA electronic annotation; IEP expression pattern; IGI genetic interaction; IMP mutant phenotype; ISS sequence or structural similarity

Genes annotated directly (50):
- pqn-57 (Prion-like-(Q/N-rich)-domain-bearing protein): involved in, HEP PMID:12186849; IBA
- srp-7 (Serpin domain-containing protein): involved in, HEP PMID:12186849
- warf-1 (ADP-ribosylation factor 1-like 1): involved in, HEP PMID:12186849
- hsp-3 (Heat shock 70 kDa protein C): involved in, IEP PMID:11779465; HEP PMID:12186849; IBA; IEA
- T14G8.3 (Hypoxia up-regulated protein 1): involved in, HEP PMID:12186849
- uggt-2 (UDP-glucose:Glycoprotein Glucosyltransferase): involved in, IGI with ire-1 PMID:22073243; IMP PMID:22073243
- lec-8 (putative galaptin lec-8): involved in, HEP PMID:12186849
- bre-1 (GDP-mannose 4,6 dehydratase 1): involved in, HEP PMID:12186849
- sca-1 (Calcium-transporting ATPase): involved in, IGI with hsp-4 PMID:15907843
- hsp-16.48 (Heat shock protein Hsp-16.48/Hsp-16.49): involved in, IEP PMID:12186849
- abu-10: involved in, HEP PMID:12186849; IBA
- F48E8.4 (MRH domain-containing protein): involved in, IEA; IBA
- idpc-5 (Intrinsically Disordered Protein, class C): involved in, HEP PMID:12186849
- abu-2: involved in, HEP PMID:12186849; IBA
- hsp-70 (Heat shock protein 70): involved in, HEP PMID:12186849
- abu-9: involved in, HEP PMID:12186849; IBA
- abu-5: involved in, HEP PMID:12186849; IBA
- abu-4: involved in, HEP PMID:12186849; IBA
- ckb-2 (Choline kinase B2): involved in, HEP PMID:12186849
- Y105E8A.2: involved in, IEA; IBA
- hsp-16.11 (Heat shock protein Hsp-16.1/Hsp-16.11): involved in, IEP PMID:12186849
- apy-1 (Apyrase apy-1): involved in, IEP PMID:18216284
- cnx-1 (Calnexin): involved in, IEP PMID:16256074; IGI with crt-1 PMID:16256074; IMP PMID:16256074
- pek-1 (Eukaryotic translation initiation factor 2-alpha kinase pek-1): involved in, IGI with ire-1 PMID:11779465; IGI with xbp-1 PMID:11779465; IMP PMID:11779465; IMP PMID:22125500
- bus-5 (dTDP-D-glucose 4,6-dehydratase): involved in, HEP PMID:12186849
- col-109 (Nematode cuticle collagen N-terminal domain-containing protein): involved in, HEP PMID:12186849
- gad-3 (putative aldehyde oxidase gad-3): involved in, HEP PMID:12186849
- ire-1 (Serine/threonine-protein kinase;non-specific serine/threonine protein kinase): involved in, IGI with pek-1 PMID:11779465; IMP PMID:11779465; IMP PMID:11780124; IMP PMID:25340700; 1 more
- pdi-6 (Protein disulfide-isomerase A6 homolog): involved in, HEP PMID:12186849
- abu-7: involved in, HEP PMID:12186849; IBA
- abu-1: involved in, HEP PMID:12186849; IMP PMID:12186849; IBA
- cdr-4 (CaDmium Responsive): involved in, HEP PMID:12186849
- abu-8: involved in, HEP PMID:12186849; IBA
- crt-1 (Calreticulin): involved in, IGI with cnx-1 PMID:16256074; IMP PMID:16256074
- pqn-74 (Chitin-binding type-2 domain-containing protein): involved in, HEP PMID:12186849
- D2096.6 (DUF5346 domain-containing protein): involved in, HEP PMID:12186849
- hsp-16.1 (Heat shock protein Hsp-16.1/Hsp-16.11): involved in, IEP PMID:12186849
- der-2 (Derlin-2): involved in, ISS; IBA
- abu-15: involved in, IEP PMID:21474712; IBA
- abu-11: involved in, HEP PMID:12186849; IBA
- idpc-2 (Intrinsically Disordered Protein, class C): involved in, HEP PMID:12186849
- F41B4.3 (Proteobacterial sortase system OmpA family protein): involved in, HEP PMID:12186849
- dsc-4 (Microsomal triglyceride transfer protein homolog): involved in, HEP PMID:12186849
- abu-6: involved in, HEP PMID:12186849; IBA
- hsp-4: involved in, IEP PMID:11779465; IEP PMID:11780124; HEP PMID:12186849; IEP PMID:15280428; 3 more
- hsp-16.49 (Heat shock protein Hsp-16.48/Hsp-16.49): involved in, IEP PMID:12186849
- uggt-1 (UDP-Glucose Glycoprotein glucosylTransferase): involved in, IMP PMID:22073243
- dnj-7 (J domain-containing protein): involved in, HEP PMID:12186849
- C14B9.2 (putative protein disulfide-isomerase A4): involved in, HEP PMID:12186849
- hsp-16.41 (Heat shock protein Hsp-16.41): involved in, HEP PMID:12186849

Genes annotated directly: involved in, IBA (26):
appg-2, atf-6, cdkr-3, cup-2, ero-1, F10C2.5, F38B6.6, F46C5.9, hrdl-1, idpp-9, pqn-16, pqn-2, pqn-54, pqn-71, pqn-76, pqn-78, pqn-79, pqn-90, pqn-91, serp-1.1, serp-1.2, T09D3.3, tag-353, tmbi-4, Y5H2A.4,
ZC506.1

Further genes annotated to more specific terms (101):
- acl-12 (Putative 1-acyl-sn-glycerol-3-phosphate acyltransferase acl-12)
- acs-11 (fatty Acid CoA Synthetase family)
- arl-6 (ADP-ribosylation factor-like protein 6)
- bca-1 (Beta carbonic anhydrase 1)
- C36B7.6 (Cleft lip and palate transmembrane protein 1 homolog)
- C47E12.3 (alpha-1,2-Mannosidase)
- catp-3 (Cation-transporting P-type ATPase N-terminal domain-containing protein)
- cbp-3 (histone acetyltransferase)
- cdc-48.2
- cht-1 (putative endochitinase)
- ckb-4 (Choline/ethanolamine kinase)
- clec-121 (C-type lectin domain-containing protein)
- clec-67 (C-type lectin domain-containing protein)
- col-89 (Nematode cuticle collagen N-terminal domain-containing protein)
- crld-1 (Protein disulfide isomerase crld-1)
- cutc-1 (Copper homeostasis protein cutC homolog)
- dhhc-10 (Palmitoyltransferase)
- dnj-27 (DnaJ homolog subfamily C member 10;Thioredoxin domain-containing protein)
- dnj-28 (J domain-containing protein)
- dpy-18 (Prolyl 4-hydroxylase subunit alpha-1)
- ech-3 (Enoyl-CoA hydratase)
- erd-2.1 (ER lumen protein-retaining receptor erd-2.1)
- F18H3.4 (Lebercilin domain-containing protein)
- F22E5.6 (BTB domain-containing protein)
- F32D8.7 (BPTI/Kunitz inhibitor domain-containing protein)
- F52B11.2 (putative phosphomannomutase)
- F54C8.7 (AH domain-containing protein)
- F57B9.3 (RNA helicase)
- fbxa-60 (F-box domain-containing protein)
- fbxb-53 (F-box associated domain-containing protein)
- fipr-24 (FIP (Fungus-Induced Protein) Related)
- fis-2 (FIS1-related protein fis-2)
- frpr-11 (G-protein coupled receptors family 1 profile domain-containing protein)
- gale-1 (UDP-glucose 4-epimerase)
- ger-1 (GDP-L-fucose synthase)
- gfat-1 (glutamine--fructose-6-phosphate transaminase (isomerizing))
- ggtb-1 (putative geranylgeranyl transferase type-2 subunit beta)
- gly-5 (Polypeptide N-acetylgalactosaminyltransferase 5)
- gst-1 (Glutathione S-transferase P)
- gst-38 (glutathione transferase)
- hut-1 (UAA transporter)
- ile-1 (L-type lectin-like domain-containing protein)
- imp-2 (Intramembrane protease 2)
- irld-6 (Receptor L-domain domain-containing protein)
- let-607 (CREB-H transcription factor homolog let-607)
- lgmn-1 (legumain)
- lips-11 (LIPaSe related)
- lonp-1 (Lon protease homolog, mitochondrial)
- mals-1 (Mitochondrial Assembly of ribosomal Large Subunit)
- manf-1 (Mesencephalic astrocyte-derived neurotrophic factor homolog)
- mpdu-1 (Mannose-P-dolichol utilization defect 1 protein homolog)
- nas-38 (Zinc metalloproteinase nas-38)
- nlp-28 (QWGYGGY-amide)
- nsf-1 (Vesicle-fusing ATPase)
- ostb-1 (Dolichyl-diphosphooligosaccharide--protein glycosyltransferase 48 kDa subunit)
- pdi-1 (Protein disulfide-isomerase 1)
- pdi-2 (Protein disulfide-isomerase 2)
- pept-2 (Peptide transporter family 2)
- R02D3.8 (Exonuclease domain-containing protein)
- R07E5.7 (vacuolar ATPase assembly integral membrane protein VMA21)
- R12E2.13 (MIR domain-containing protein)
- rer-1 (Protein RER1 homolog)
- rfgp-1 (ADP-ribosylation factor GTPase-activating protein 1)
- rfgp-2 (ARF GTPase activating Protein)
- rft-2 (Riboflavin transporter;Riboflavin transporter rft-2)
- rnf-121 (E3 ubiquitin ligase rnf-121)
- rrf-2 (RNA-directed RNA polymerase)
- rtcb-1 (RNA-splicing ligase RtcB homolog)
- sdz-35 (BTB domain-containing protein)
- sec-11 (Signal peptidase complex catalytic subunit SEC11)
- sec-12 (WD_REPEATS_REGION domain-containing protein)
- sec-22 (Vesicle-trafficking protein SEC22b)
- sel-1 (S5 DRBM domain-containing protein)
- sel-11 (E3 ubiquitin-protein ligase hrd-1)
- skn-1 (BZIP domain-containing protein;Protein skinhead-1)
- snap-1 (Alpha-soluble NSF attachment protein;C2H2-type domain-containing protein)
- sox-2 (HMG box domain-containing protein;Transcription factor sox-2)
- spcs-1 (Signal peptidase complex subunit 1)
- spcs-2 (Signal peptidase complex subunit 2)
- spcs-3 (Signal peptidase complex subunit 3)
- sre-23 (Serpentine Receptor, class E (Epsilon))
- stc-1 (Heat shock 70 kDa protein 13)
- T06D8.9 (Store-operated calcium entry-associated regulatory factor)
- T13C5.6 (Phosphatidic acid phosphatase type 2/haloperoxidase domain-containing protein)
- T20D4.7 (Thioredoxin domain-containing protein)
- T24H7.2 (Hypoxia up-regulated protein 1)
- tag-335 (Mannose-1-phosphate guanylyltransferase catalytic subunit beta)
- tbb-6 (Tubulin beta chain)
- tmed-1 (GOLD domain-containing protein)
- ubc-13 (Ubiquitin-conjugating enzyme E2 13)
- ubxn-1 (UBX domain-containing protein 1)
- unc-68 (Ryanodine receptor)
- vsra-1 (Piwi domain-containing protein)
- xbp-1 (X-box-binding protein 1)
- Y38F1A.2 (E3 ubiquitin-protein ligase RNF170)
- Y41C4A.11 (LITAF domain-containing protein)
- Y41E3.8 (Glycine Rich Secreted Protein)
- Y54G2A.18
- Y58A7A.5 (uncharacterized protein)
- ZC168.2 (uncharacterized protein)
- ZK1307.8 (Glucosidase 2 subunit beta)

GO term: endoplasmic reticulum unfolded protein response
The series of molecular signals generated as a consequence of the presence of unfolded proteins in the endoplasmic reticulum (ER) or other ER-related stress; results in changes in the regulation of transcription and translation.
Identifier: GO:0030968
Synonyms: ER unfolded protein response; erUPR
Parent terms: is a response to endoplasmic reticulum stress; is a intracellular signal transduction; part of cellular response to unfolded protein
Child terms with annotated genes: IRE1-mediated unfolded protein response (115); PERK-mediated unfolded protein response (23); ATF6-mediated unfolded protein response (7)
